MARCHF7 (Homo sapiens): relations recorded in curated interaction databases

MARCHF7 interacts with AARSD1 (BioGRID) [PMID 33961781]; ACTL6B (BioGRID) [PMID 33961781]; ACVR2B (BioGRID) [PMID 33961781]; AFG2B (BioGRID) [PMID 33961781]; ALDH3B1 (BioGRID) [PMID 33961781]; ANKRD13A (BioGRID) [PMID 33961781]; ASB14 (BioGRID) [PMID 33961781]; ASB4 (BioGRID) [PMID 33961781]; AVIL (BioGRID) [PMID 33961781]; BAG2 (BioGRID) [PMID 33961781]; BBS7 (IntAct/BioGRID) [PMID 28514442, 33961781]; BTN2A1 (BioGRID) [PMID 26186194]; C9orf163 (BioGRID) [PMID 33961781]; CCNF (BioGRID) [PMID 33729478]; CFAP184 (BioGRID) [PMID 33961781]; CLEC16A (BioGRID) [PMID 36538041]; CTAG1A (BioGRID) [PMID 33961781]; CTAG1B (BioGRID) [PMID 33961781]; CTNNA3 (IntAct/BioGRID) [PMID 32296183]; DCTN3 (BioGRID) [PMID 33961781]; DNAH12 (BioGRID) [PMID 33961781]; DNAJB2 (BioGRID) [PMID 33961781]; DRC3 (BioGRID) [PMID 33961781]; EGLN3 (BioGRID) [PMID 26972000]; EXOC8 (IntAct/BioGRID) [PMID 32296183].
MARCHF7 interacts with F12 (BioGRID) [PMID 33961781]; FAM167A (BioGRID) [PMID 33961781]; FBXL16 (BioGRID) [PMID 33961781]; GUSBP5 (BioGRID) [PMID 33961781]; HCCS (IntAct/BioGRID) [PMID 26186194, 28514442, 33961781]; HERC2P9 (BioGRID) [PMID 33961781]; HIF1A (BioGRID) [PMID 34611473]; HSF2BP (IntAct/BioGRID) [PMID 32296183]; HUS1B (BioGRID) [PMID 33961781]; IFT56 (BioGRID) [PMID 33961781]; IQCB1 (BioGRID) [PMID 28498859]; KCNE3 (BioGRID) [PMID 33961781]; KLHL34 (BioGRID) [PMID 33961781]; KLHL40 (BioGRID) [PMID 33961781]; LMBR1L (BioGRID) [PMID 31073040]; MAPK6 (IntAct/BioGRID) [PMID 26972000]; MAPRE1 (IntAct/BioGRID) [PMID 32296183, 35271311]; MAPRE3 (IntAct/BioGRID) [PMID 32296183]; MAPT (BioGRID) [PMID 24905733]; MDM2 (BioGRID) [PMID 29295817]; NCAPH2 (BioGRID) [PMID 33961781]; NLRP3 (BioGRID) [PMID 25594175]; NPAS1 (BioGRID) [PMID 33961781]; NSUN5P1 (BioGRID) [PMID 33961781]; PHYHIP (BioGRID) [PMID 33961781].
MARCHF7 interacts with PPP3CA (BioGRID) [PMID 24905733]; PPP3CB (BioGRID) [PMID 24905733]; PRKAG3 (BioGRID) [PMID 33961781]; PTGES3L-AARSD1 (BioGRID) [PMID 33961781]; PUDP (BioGRID) [PMID 33961781]; RIPK4 (IntAct/BioGRID) [PMID 26972000]; RNF111 (IntAct/BioGRID) [PMID 22493164]; SOHLH1 (BioGRID) [PMID 33961781]; TFDP3 (BioGRID) [PMID 26186194]; TGFBR2 (IntAct/BioGRID) [PMID 26186194, 28514442, 29794480, 33961781, 34591642]; TRIM52 (BioGRID) [PMID 33961781]; TRIM65 (IntAct/BioGRID) [PMID 22493164]; TUBB (BioGRID) [PMID 33961781]; UBC (BioGRID) [PMID 16868077]; UBE2D1 (BioGRID) [PMID 24905733]; UBE2D2 (BioGRID) [PMID 24905733]; UBE2D3 (BioGRID) [PMID 24905733]; UBE2E1 (BioGRID) [PMID 24905733]; UBE2K (IntAct/BioGRID) [PMID 16868077, 18410486, 19549727, 32296183]; UBE2M (BioGRID) [PMID 24905733]; UBE2N (IntAct/BioGRID) [PMID 18410486, 19549727, 24905733]; UBXN1 (IntAct/BioGRID) [PMID 26186194, 28514442, 33961781]; UPP1 (BioGRID) [PMID 33961781]; USP7 (IntAct/BioGRID/HPRD) [PMID 16713569, 18410486, 23105109, 27302477]; USP9X (BioGRID) [PMID 18410486, 22544753].
MARCHF7 interacts with VAV2 (IntAct/BioGRID) [PMID 18654987, 30008934]; VWA2 (BioGRID) [PMID 33961781]; XPO1 (BioGRID) [PMID 26673895].